Organism: Homo sapiens
Source: MSigDB 2026.2.Hs, GO biological process

Members (21):
- EFHB (EF-hand domain family member B)
- CD84 (CD84 molecule)
- CRACR2A (calcium release activated channel regulator 2A)
- HOMER3 (homer scaffold protein 3)
- HOMER2 (homer scaffold protein 2)
- SLC8B1 (solute carrier family 8 member B1)
- STIM2 (stromal interaction molecule 2)
- ORAI2 (ORAI calcium release-activated calcium modulator 2)
- STIMATE (STIM activating enhancer)
- GRAMD2A (GRAM domain containing 2A)
- TSPAN18 (tetraspanin 18)
- CASQ1 (calsequestrin 1)
- SARAF (store-operated calcium entry associated regulatory factor)
- HOMER1 (homer scaffold protein 1)
- MIR424 (microRNA 424)
- STIM1 (stromal interaction molecule 1)
- CRACR2B (calcium release activated channel regulator 2B)
- ORAI1 (ORAI calcium release-activated calcium modulator 1)
- SRL (sarcalumenin)
- MS4A1 (membrane spanning 4-domains A1)
- ORAI3 (ORAI calcium release-activated calcium modulator 3)

Gene set: GOBP_STORE_OPERATED_CALCIUM_ENTRY
store-operated calcium entry
Exact source: GO:0002115
